GO term: regulation of amine transport
Species: Mus musculus
Database: Gene Ontology annotations
Description: Any process that modulates the frequency, rate or extent of the directed movement of amines into, out of or within a cell, or between cells, by means of some agent such as a transporter or pore.
Identifier: GO:0051952
Parent terms: is a regulation of transport
Regulates: regulates amine transport
Child terms with annotated genes: regulation of acetylcholine secretion, neurotransmission (7); regulation of catecholamine secretion (62); regulation of acetylcholine uptake (1); negative regulation of amine transport (41); positive regulation of amine transport (56); regulation of amino acid transport (63)
Aspect: biological process
Evidence codes: IEA electronic annotation

Genes annotated directly (2):
- Chrna6 (cholinergic receptor, nicotinic, alpha polypeptide 6): involved in, IEA
- Chrna3 (cholinergic receptor, nicotinic, alpha polypeptide 3): involved in, IEA

Further genes annotated to more specific terms (116):
- Kcnb1 (potassium voltage gated channel, Shab-related subfamily, member 1)
- Crhr2 (corticotropin releasing hormone receptor 2)
- Tacr2 (tachykinin receptor 2)
- Oxtr (oxytocin receptor)
- Hrh3 (histamine receptor H3)
- Trh (thyrotropin releasing hormone)
- Arl6ip5 (ADP-ribosylation factor-like 6 interacting protein 5)
- Ptgs1 (prostaglandin-endoperoxide synthase 1)
- Ptger3 (prostaglandin E receptor 3 (subtype EP3))
- Syt4 (synaptotagmin IV)
- Avpr1b (arginine vasopressin receptor 1B)
- Psen1 (presenilin 1)
- Snap25 (synaptosomal-associated protein 25)
- Slc17a8 (solute carrier family 17 (sodium-dependent inorganic phosphate cotransporter), member 8)
- Grm7 (glutamate receptor, metabotropic 7)
- Drd3 (dopamine receptor D3)
- Tnf (tumor necrosis factor)
- Syt11 (synaptotagmin XI)
- Avpr1a (arginine vasopressin receptor 1A)
- Snca (synuclein, alpha)
- Slc18a3 (solute carrier family 18 (vesicular monoamine), member 3)
- Rgs4 (regulator of G-protein signaling 4)
- Gabbr1 (gamma-aminobutyric acid type B receptor subunit 1)
- Pnoc (prepronociceptin)
- Gck (glucokinase)
- Htr6 (5-hydroxytryptamine (serotonin) receptor 6)
- Oxt (oxytocin)
- Entpd1 (ectonucleoside triphosphate diphosphohydrolase 1)
- Il1b (interleukin 1 beta)
- Htr1b (5-hydroxytryptamine (serotonin) receptor 1B)
- Slc7a5 (solute carrier family 7 (cationic amino acid transporter, y+ system), member 5)
- Slc38a2 (solute carrier family 38, member 2)
- Abat (4-aminobutyrate aminotransferase)
- Itgb1 (integrin beta 1 (fibronectin receptor beta))
- Oprk1 (opioid receptor, kappa 1)
- Avp (arginine vasopressin)
- Rab3gap1 (RAB3 GTPase activating protein subunit 1)
- Chrna7 (cholinergic receptor, nicotinic, alpha polypeptide 7)
- Sdhd (succinate dehydrogenase complex, subunit D, integral membrane protein)
- Ace2 (angiotensin converting enzyme 2)
- P2rx7 (purinergic receptor P2X, ligand-gated ion channel, 7)
- P2ry12 (purinergic receptor P2Y, G-protein coupled 12)
- Cnr1 (cannabinoid receptor 1)
- Cxcl12 (C-X-C motif chemokine ligand 12)
- Grm5 (glutamate receptor, metabotropic 5)
- Chrm5 (cholinergic receptor, muscarinic 5)
- Cck (cholecystokinin)
- Slc15a1 (solute carrier family 15 (oligopeptide transporter), member 1)
- Cltrn (collectrin, amino acid transport regulator)
- Arl6ip1 (ADP-ribosylation factor-like 6 interacting protein 1)
- Adora2a (adenosine A2a receptor)
- Cartpt (CART prepropeptide)
- Htr1a (5-hydroxytryptamine (serotonin) receptor 1A)
- Slc36a2 (solute carrier family 36 (proton/amino acid symporter), member 2)
- Htr2c (5-hydroxytryptamine (serotonin) receptor 2C)
- Sncg (synuclein, gamma)
- Drd2 (dopamine receptor D2)
- Ntsr1 (neurotensin receptor 1)
- Kcna2 (potassium voltage-gated channel, shaker-related subfamily, member 2)
- Adora3 (adenosine A3 receptor)
- Slc43a2 (solute carrier family 43, member 2)
- Per2 (period circadian clock 2)
- Syt1 (synaptotagmin I)
- Crhr1 (corticotropin releasing hormone receptor 1)
- Oprl1 (opioid receptor-like 1)
- Nr3c1 (nuclear receptor subfamily 3, group C, member 1)
- Adra2a (adrenergic receptor, alpha 2a)
- Stxbp1 (syntaxin binding protein 1)
- Adra2c (adrenergic receptor, alpha 2c)
- Stx1a (syntaxin 1A (brain))
- Ptgs2 (prostaglandin-endoperoxide synthase 2)
- Grk2 (G protein-coupled receptor kinase 2)
- Rgs2 (regulator of G-protein signaling 2)
- Septin2 (septin 2)
- Arhgef11 (Rho guanine nucleotide exchange factor 11)
- Agt (angiotensinogen)
- Rab3a (RAB3A, member RAS oncogene family)
- Prkg1 (protein kinase, cGMP-dependent, type I)
- Arg2 (arginase type II)
- Ptger2 (prostaglandin E receptor 2 (subtype EP2))
- Grm2 (glutamate receptor, metabotropic 2)
- Cacna1a (calcium channel, voltage-dependent, P/Q type, alpha 1A subunit)
- Agtr2 (angiotensin II receptor, type 2)
- Pink1 (PTEN induced putative kinase 1)
- Pcp4 (Purkinje cell protein 4)
- Il1rn (interleukin 1 receptor antagonist)
- Crh (corticotropin releasing hormone)
- Slc6a1 (solute carrier family 6 (neurotransmitter transporter, GABA), member 1)
- P2ry1 (purinergic receptor P2Y, G-protein coupled 1)
- Slc38a3 (solute carrier family 38, member 3)
- Sv2a (synaptic vesicle glycoprotein 2a)
- Dpysl2 (dihydropyrimidinase-like 2)
- Grik1 (glutamate receptor, ionotropic, kainate 1)
- Grin2b (glutamate receptor, ionotropic, NMDA2B (epsilon 2))
- Syt7 (synaptotagmin VII)
- Chga (chromogranin A)
- Rtn4 (reticulon 4)
- Slc43a1 (solute carrier family 43, member 1)
- Slc18a1 (solute carrier family 18 (vesicular monoamine), member 1)
- Adora2b (adenosine A2b receptor)
- Arg1 (arginase, liver)
- Adora1 (adenosine A1 receptor)
- Ghsr (growth hormone secretagogue receptor)
- Dtnbp1 (dystrobrevin binding protein 1)
- Lep (leptin)
- Prkcb (protein kinase C, beta)
- Htr2a (5-hydroxytryptamine (serotonin) receptor 2A)
- Homer2 (homer scaffolding protein 2)
- Slc12a2 (solute carrier family 12, member 2)
- Plcd1 (phospholipase C, delta 1)
- Npy5r (neuropeptide Y receptor Y5)
- Hc (hemolytic complement)
- Chrna4 (cholinergic receptor, nicotinic, alpha polypeptide 4)
- Kmo (kynurenine 3-monooxygenase)
- Myo5a (myosin VA)
- Chrnb2 (cholinergic receptor nicotinic beta 2 subunit)
